Langerhans cells, Hair
Homo sapiens, singleCellBase

Papers: Defining transcriptional signatures of Human hair follicle cell states
Tissue: Hair

Markers, PMID 31676413 (1):
HLA-DRA
